# 6-phosphofructokinase activity

Organism: Drosophila melanogaster
Source: Gene Ontology annotations
Aspect: molecular function
Evidence codes: IBA biological aspect of ancestor; IDA direct assay; IEA electronic annotation; IMP mutant phenotype

Catalysis of the reaction: ATP + D-fructose-6-phosphate = ADP + D-fructose 1,6-bisphosphate.

Genes annotated directly (1):
- Pfk (Phosphofructokinase): enables, IDA PMID:2935142; IDA PMID:38739777; IMP PMID:7929140; IEA; 1 more

Identifier: GO:0003872
Synonyms: 6-phosphofructokinase reduction
Parent terms: is a phosphofructokinase activity
